# GOMF_STRUCTURAL_CONSTITUENT_OF_POSTSYNAPTIC_DENSITY

Organism: Homo sapiens
Source: MSigDB 2026.2.Hs, GO molecular function

structural constituent of postsynaptic density

Members (7):
- DLG1 (discs large MAGUK scaffold protein 1)
- DLG2 (discs large MAGUK scaffold protein 2)
- DLG3 (discs large MAGUK scaffold protein 3)
- DLG4 (discs large MAGUK scaffold protein 4)
- PPFIA2 (PPFI scaffold protein A2)
- SHANK1 (SH3 and multiple ankyrin repeat domains 1)
- TANC2 (tetratricopeptide repeat, ankyrin repeat and coiled-coil containing 2)

Exact source: GO:0098919
